# mitochondrial DNA repair

Organism: Macaca mulatta
Source: Gene Ontology annotations
Aspect: biological process
Evidence codes: IEA electronic annotation

The process of restoring mitochondrial DNA after damage.

Genes annotated directly: involved in, IEA (5):
LIG3, MGME1, NEURL4, PRIMPOL, SLC25A16

Identifier: GO:0043504
Parent terms: is a DNA repair; is a mitochondrial DNA metabolic process
